Gene list: OXYCODONE
Species: Homo sapiens
Database: Enrichr library DGIdb Drug Targets 2024
Set type: protein targets of a drug or compound
Resource: https://dgidb.org/

Genes (11):
OPRK1, CYP2C9, SEPTIN3, OPRD1, RHBDF2, NR1I3, CYP2B6, OPRM1, WBP2NL, MACROD2, CYP2C19
